# Growth hormone deficiency

Organism: Homo sapiens
Source: Enrichr library Rare Diseases AutoRIF Gene Lists
Set type: genes associated with a disease
Resource: https://amp.pharm.mssm.edu/geneshot/

Genes (115):
AGA, AGRP, AKT1, AMH, APOB, APOE, ARC, BAD, BAX, BDNF, BMP15, CA1, CA2, CASP3, CD4, CHD7, CRH, CRP, CSK, CYP17A1, CYP19A1, CYP24A1, CYP27B1, EGF, EGFR,
EPO, ERBB2, FAS, FGF19, FGF2, FGF21, FGF23, FGF8, FGFR1, FGFR3, FH, FOS, FSHR, GAN, GH1, GHR, GHRH, GHRHR, GHSR, GLA, GLI2, GNAS, GNRHR, HAMP, HBA1,
HESX1, HGF, HP, ICAM1, IGF1, IGF1R, IGF2, IGFALS, IGFBP3, IGHD, IGSF1, IHH, INS, IRS1, IRS2, JAK2, KISS1R, KIT, KL, LHX3, LHX4, MARCO, MBP, MSC, MTOR,
NF1, NPY, OTX2, PAH, PCNA, PHEX, PITX2, POMC, POU1F1, PRL, PROK2, PROKR2, PROP1, PTEN, PTH, PTHLH, REN, RHO, RUNX2, SHBG, SHOX, SLC16A2, SOCS2, SOX2, SOX3,
SOX9, SRC, SRY, STAT3, STAT5A, STAT5B, TBX19, TG, TGFB1, TLE5, TNF, TNFRSF11B, TRH, TTPA, VDR
